# cellular detoxification

Organism: Dictyostelium discoideum
Source: Gene Ontology annotations
Aspect: biological process
Evidence codes: IMP mutant phenotype

Any process carried out at the cellular level that reduces or removes the toxicity of a toxic substance. These may include transport of the toxic substance away from sensitive areas and to compartments or complexes whose purpose is sequestration of the toxic substance.

Genes annotated directly (1):
- DDB_G0279015 (hypothetical protein): involved in, IMP PMID:29740415

Further genes annotated to more specific terms (45):
adh5, catA, catB, ccs, DDB_G0268192, DDB_G0268884, DDB_G0269256, DDB_G0269260, DDB_G0269270, DDB_G0269392, DDB_G0269418, DDB_G0272280, DDB_G0273083, DDB_G0273789, DDB_G0275755, DDB_G0277349, DDB_G0279949, DDB_G0279951, DDB_G0279973, DDB_G0280019, DDB_G0282517, DDB_G0285273, DDB_G0285969, DDB_G0286443, DDB_G0290291,
DDB_G0290889, DDB_G0291187, DDB_G0291366, esd, gloA, gloB1, gloB2, gsr, PFP1, poxA, prdx4, prdx5, sod2, sodA, sodB, sodC, sodD, sodE, sodF, trrA

Identifier: GO:1990748
Parent terms: is a cellular process; is a detoxification; part of cellular response to toxic substance
Child terms with annotated genes: cellular oxidant detoxification (35); cellular detoxification of aldehyde (9); cellular detoxification of metal ion (1)
